Disease: autosomal recessive osteopetrosis 6
Species: Drosophila melanogaster
Database: Alliance of Genome Resources disease annotations
Description: An osteopetrosis characterized by autosomal recessive inheritance of that has material basis in mutation in the PLEKHM1 gene on chromosome 17q21.31.
Identifier: DOID:0110945
Synonyms: OPTB6; Osteopetrosis, Autosomal Recessive, Intermediate Form
Parent terms: is a autosomal recessive disease; is a osteopetrosis
Evidence codes: IEA electronic annotation

Associated genes (1):
- Plekhm1 (Pleckstrin homology and RUN domain containing M1): implicated via orthology, IEA based on PLEKHM1 (Hsa), Plekhm1 (Mmu)
